# MP:0002738 hyperresponsive to tactile stimuli

Organism: Mus musculus
Source: Enrichr library MGI Mammalian Phenotype 2017
Set type: genes associated with a phenotype

Genes (10):
Gabbr1, Smn1, Grm7, Gabrr1, Gabbr2, Pitx3, Asic3, Ptprg, Cd274, Kcnd2
